ZNF180 (zinc finger protein 180)
Homo sapiens, ChEA3 tissue library, cervix

Content: genes co-expressed with the factor in samples of this tissue

Co-expressed genes (300):
ZNF189 DHX36 RBM12 CAND1 SMARCAD1 GPAM DCAF17 NCBP1 FANCM ZBTB14 WAPL GUF1 MLH3 MTAP UHRF2 PPM1A RMP64 TEX10 TAF2 RYK LATS1 ARL5A RBL1 MATR3 RALGAPB
TOPBP1 KTN1 ZNF510 NFXL1 KNL1 RAB3GAP2 WDR36 ZNF507 TXNRD3 UBE3A VEZT TRAPPC8 CNTLN ARHGAP5 USP37 DNM1L SLF2 HECTD1 ZNF286A SOCS4 PACRGL STAG1 PAWR ZDHHC21 NAPEPLD
WDR75 OPA1 ZMYM2 G3BP1 PYGO1 IPO11 ASCC3 PRIMPOL RC3H2 ZNF607 ZNF84 SCAF8 DNAJC10 KIF20B FRYL SYNCRIP PUS7L SMC6 NCKAP1 RASA1 MTMR10 RP11-210N13.1 NUP107 SEC23IP TMTC3
TPP2 ZMYM1 ZNF480 BRCA2 CIP2A REV1 UBA5 PRPF40A UBR1 ALS2 XPO4 ATAD2 LEMD3 RABGAP1 THAP12 DCLRE1A RIF1 TSTD2 ECPAS ZNF398 GMPS ZFYVE9 RBBP4 DNAJC13 CHUK
SENP6 SP3 MBLAC2 ZNF45 FAM135A SPATA7 DMTF1 DHX15 C2CD5 EEF1A1P25 ZNF112 LRIG3 TMPO GCFC2 CARNMT1 CEP97 NUP58 TJP1 ZNF148 LMBR1 GNPDA2 PPP6R3 VIRMA NUDCD1 SETX
FRMD5 NAA35 DNA2 ZNF252P SNX14 BRIP1 ANAPC4 PPAT MFN1 CEP78 UBR3 KIF24 DIP2B PPFIBP1 AHCTF1 SACS CTC-455F18.3 ZYG11B RTTN GEN1 MCM8 UMPS RNF139 COX11 TTI1
ASTE1 CASD1 DIMT1 DSCC1 NOC3L PCNX4 SMAD5 POLE2 CEP120 AFDN PMS1 KLHL23 ATG2B ZNF770 MPDZ LRCH1 RABEP1 RP1-121G13.3 AKAP10 NDUFAF5 ZDHHC17 PPP4R3A MSH3 WDHD1 TBL1XR1
TMEM65 DCAF13P3 TOPORS HOMER1 LTN1 CCDC14 ZNF644 HNRNPLL PSMA6P2 UGGT2 DDX18P1 CAMSAP2 MAPK14 KPNA1 C10orf88 SLC10A7 ZNF146 ZNF33B PDS5A MEGF11 CCP110 RLIG1 OTUD4 HCFC2 SPIN3
PHLDB2 IQCB1 PHF3 ATP13A3 SNX13 HACD2 AJUBA KIAA0232 IMPACT PSIP1 ATP2C1 ATR PLK4 MTREX PPP1R12A GJC1 ETF1P1 TMEM245 EFR3A SCYL2 ASPM USP25 SINHCAF NAP1L1 PDCD2
FIGNL1 MIOS TRAPPC6B AKAP11 HAUS6 REST IPO8 WDR35 PIK3CA SLC26A2 AP4E1 UBE3C USP34 AUNIP INVS SS18 FBXO5 VPS13A HECTD2 POLQ USP46 SMCHD1 BRCA1 MGA FAN1
PTPDC1 MAP3K7 ZDHHC13 BLOC1S5-TXNDC5 PDS5B GSK3B USH2A ABCC4 CHD8 PAFAH1B1 RFC3 CEP128 ANKRD50 MAP3K4 CLOCK SMC2 RPEP4 PHIP SPICE1 RP11-1070B7.3 XPO1 FBXL4 SLC25A12 TAS2R31 DOP1A
PANX1 SMC4 SDHAP3 CRLS1 SLC25A46 HLTF SUPT20H MSH6 GTF2H2C_2 SNX5 THUMPD1 PLEKHA1 ZNF639 KIAA0753 ATL3 FEM1B POLR1B ERCC6L2 GOSR2 NF1 TM9SF3 U2SURP RNF217 USP40 MFSD8
